Disease: autosomal recessive centronuclear myopathy
Species: Saccharomyces cerevisiae S288C
Database: Alliance of Genome Resources disease annotations
Description: A centronuclear myopathy that has material basis in autosomal recessive inheritance.
Identifier: DOID:0111216
Synonyms: AR-CNM; centronuclear myopathy, recessive; myotubular myopathy, autosomal recessive
Parent terms: is a autosomal recessive disease; is a centronuclear myopathy; is a congenital structural myopathy
Child terms with annotated genes: centronuclear myopathy 2 (2)
Evidence codes: IMP mutant phenotype; ISS sequence or structural similarity

Associated genes (1):
- ERV1 (flavin-linked sulfhydryl oxidase): implicated, IMP PMID:25269795; ISS based on GFER (Hsa) PMID:25269795

Further genes annotated to more specific terms (2):
RVS167, RVS161
